Organism: Danio rerio
Source: Alliance of Genome Resources disease annotations
Evidence codes: IEA electronic annotation

Associated genes (2):
- fermt2 (FERM domain containing kindlin 2): implicated via orthology, IEA based on unc-112 (Cel)
- fermt1 (FERM domain containing kindlin 1): implicated via orthology, IEA based on FERMT1 (Hsa), Fermt1 (Mmu), unc-112 (Cel)

Disease: Kindler syndrome
A skin disease characterized by congenital blistering, skin atrophy, photosensitivity, skin fragility, and scaling.
Identifier: DOID:0060472
Synonyms: Bullous acrokeratotic poikiloderma of kindler and weary; Congenital bullous poikiloderma; FERMT1-RELATED CONDITION; FERMT1-RELATED DISORDERS; hereditary acrokeratotic poikiloderma of Kindler-Weary; Kindler's syndrome
Parent terms: is a epidermolysis bullosa; is a photosensitivity disease; is a periodontal disease; is a Blister
